3-alpha-hydroxysteroid 3-dehydrogenase [NAD(P)+] activity
Bos taurus, Gene Ontology annotations

Catalysis of the reaction: a 3alpha-hydroxysteroid + NAD(P)+ = a 3-oxosteroid + NAD(P)H + H+.

Identifier: GO:0140169
Parent terms: is a steroid dehydrogenase activity, acting on the CH-OH group of donors, NAD or NADP as acceptor
Aspect: molecular function
Evidence codes: IEA electronic annotation; ISS sequence or structural similarity

Genes annotated directly (3):
- AKR1C3: enables, IEA; ISS
- DHRS4 (dehydrogenase/reductase 4): enables, IEA
- AKR1C4 (aldo-keto reductase family 1, member C4 (chlordecone reductase; 3-alpha hydroxysteroid dehydrogenase, type I; dihydrodiol dehydrogenase 4)): enables, IEA; ISS
